Pathway: lactose degradation pathway
Species: Homo sapiens
Database: Rat Genome Database Pathway Ontology annotations
Description: The breaking down of lactose to its constituent sugars.
Identifier: PW:0001364
Parent terms: is a lactose metabolic pathway
Evidence codes: EXP inferred from experiment

Genes annotated directly: EXP from SMPDB (12):
ATP1B1, ATP1A1, ATP1A4, FXYD2, SLC5A1, LCT, ATP1A3, ATP1B4, ATP1B2, ATP1B3, SLC2A2, ATP1A2
